ZFAND6 (Homo sapiens): relations recorded in MSigDB transcription factor motif sets

ZFAND6 has its expression controlled by FOXF2; HOXA4; MECOM; SP1; TCF3; VSX1.